GO term: phosphatidylserine exposure on apoptotic cell surface
Species: Mus musculus
Database: Gene Ontology annotations
Description: A phospholipid scrambling process that results in the appearance of phosphatidylserine on the outer leaflet of the plasma membrane of an apoptotic cell, which acts as an 'eat-me' signal for engulfing cells. Phosphatidylserine is exposed on the apoptotic cell surface by a phospholipid scramblase activity.
Identifier: GO:0070782
Synonyms: externalization of phosphatidylserine
Parent terms: is a plasma membrane phospholipid scrambling; part of execution phase of apoptosis
Aspect: biological process
Evidence codes: IBA biological aspect of ancestor; IDA direct assay; IEA electronic annotation; IMP mutant phenotype; ISO sequence orthology

Genes annotated directly (8):
- Trpc5 (transient receptor potential cation channel, subfamily C, member 5): involved in, IMP PMID:32110987
- Xkr8 (XK related 8): acts upstream of or within, IMP (part of engulfment of apoptotic cell; occurs in neutrophil) PMID:29440417; IMP (part of engulfment of apoptotic cell) PMID:29440417; IMP (part of engulfment of apoptotic cell; occurs in splenocyte) PMID:29440417 | involved in, IMP PMID:23845944; IMP PMID:29440417; IMP PMID:31712393; IBA; 2 more
- Xkr9 (XK related 9): involved in, ISO
- Plscr2 (phospholipid scramblase 2): involved in, IBA
- Xkr6 (XK related 6): involved in, IBA
- Plscr1 (phospholipid scramblase 1): acts upstream of or within, IDA PMID:12509439 | involved in, IMP PMID:32110987; IBA; ISO
- Xkr7 (XK related 7): involved in, IBA
- Xkr4 (XK related 4): involved in, IBA; ISO
